Organism: Homo sapiens
Source: GeneSigDB
Tissue: Mesenchymal Stem Cells
Study organism: Human
Platform: Custom cDNA Array
Source paper: PMID 18318837, TableS21

Genes (275):
FCRLB, NUSAP1, HHIP, CEMIP, WDR76, E2F1, SSTR1, ZNF280A, PLPP4, DDIAS, KAZALD1, RP4-788L13.1, GFRA4, BDKRB1, PANX2, FBXL14, CDT1, PLEKHF1, GORASP1, KIF15, HAS2, OR2W3, SERTAD4, CLEC14A, TMEM200A,
SCIN, CDCA8, CENPE, CDC25C, GNG8, SLC36A1, TICRR, ZNF775, TACC3, MOK, RRM2, CEP55, NUF2, LY6K, DLGAP5, INHBA, FGF22, ITGA11, SKA3, MYPN, TCF7, SACK1D, ASPM, CDCA2, ACOT11,
AUNIP, LMNB1, APOL6, SHCBP1, SERPINB7, SOX18, RNASEH1, HAS1, ANLN, PLCL1, SLC30A4, KCTD16, TOP2A, LPXN, NPTX1, AHRR, PSCA, PCLAF, LYPD6, NEK2, AMH, FOXD1, HS6ST3, TLX2, EXO1,
STYK1, MMP1, MSRA, GAPT, LYPD6B, KRTAP1-1, GREM1, SLC38A5, ERCC6L, DLX1, KIF4A, PDE1C, WDR62, DLEU2, EXTL1, BHLHE23, TRIM64B, SHH, CDC45, MSMB, LINGO2, PTTG1, PTH2, TRIML2, MYH2,
TTK, LOXL3, TCF19, NRG1, ESCO2, FGF18, MEOX2, CLMP, NPFFR1, GPR68, ADCY7, ADIRF, SLC41A2, IFNE, ADAMTS20, CCNB2, KIFC1, AURKB, NLGN1, SCRG1, CLDN3, FLG, POLQ, LINC02897, RFLNB,
HMOX1, CENPM, CENPF, HJURP, ABHD16B, PTTG2, PRC1, GSTT1, GH2, NCAPH, PLK4, PLCB4, OIP5, KIRREL3, TRIP13, TPX2, RAD54L, CDK1, NTM, ADAMTS16, ACAN, ALDH3B2, FMN2, TK1, C1orf174,
KIF23, TSPOAP1, KIF11, WDR93, SPC25, STC1, GABRA2, KIF20B, HMMR, BDNF, MMP3, CYGB, BUB1B, DRP2, SAPCD2, EMB, SPC24, CIT, STXBP5L, KIF20A, AC013759.1, OAZ1, IL21R, VWA5B2, CCDC102A,
CDCA5, CENPB, CDH18, NEIL3, CIP2A, TEK, C15orf61, KIF2C, SAMD3, CCNA2, ANKRD18B, PITX2, NMU, SERPINB2, TENT5B, ATOH8, CCNB1, NDC80, SEPTIN12, ADCY4, VAT1L, PBK, CACNA2D1, ADAM12, SEMA7A,
UTF1, TBX1, KIF18A, PTN, CDK15, EYA2, NPAS1, ARHGAP11A, PI16, PIMREG, HOXD1, FZD7, SGO1, NDUFS7, RGS4, GPR35, ZNF365, UBE2C, TRPC4, KCNK3, MCM10, MYBL1, CENPA, NRGN, B4GALNT1,
ADAT3, FHL2, C2CD4B, CMKLR2, KRTAP1-5, ALDH1A3, EBF4, BICRA, SRRM4, GATA2, SCARA3, IL7R, IL11, PROCR, TRIM46, E2F7, SCUBE3, NCAPG, PLCD4, HSPB7, ODZ3, AURKA, CKAP2L, CHST11, BIRC5,
HTR3D, PTPRB, SLC7A14, HAPLN1, TROAP, F2RL2, PLK1, PENK, RAB27B, RNF182, GTSE1, SPOCD1, NKX1-2, GRIK2, MYF6, DTL, EPHA5, FOXM1, MKI67, SIGLEC15, BUB1, SAMD11, CDC20, HRK, DEPDC1

Signature: MesenchymalStemCells_Yamamoto08_387genes
Table S2.  Down-regulation Gene List in AT-MSC-Hepa; Of the 1639 genes with a >/= 10-fold alteration in expression  387 were down-regulated. Genes that were down-regulated genes after hepatic differentiation of AT-MSCs include cyclin B2 and E2F1
